Organism: Homo sapiens
Source: Enrichr library Rummagene transcription factors
Set type: gene sets mined from supplementary tables of open-access papers
Resource: https://rummagene.com/

Genes (79):
FASLG, GSTO1, STON1, SOAT1, IKZF2, NEB, RRAGD, MCUB, HOPX, PMAIP1, LCLAT1, GADD45B, NRP1, RFLNB, STON1-GTF2A1L, CD81, SLC22A15, MXD1, TANC1, TNFRSF18, HSPA1B, TIAM1, PDK1, SWAP70, IL33R,
THEMIS, FRMD4B, ACSBG1, IL1R2, MYO1C, TTC7B, CHD7, ETFBKMT, OSBPL3, CAPG, RILPL2, TNFRSF4, IL2RA, ALCAM, TNFRSF9, VAV2, SYT11, TWSG1, PPM1L, AOPEP, ENC1, ATP8B4, FAH, PIM1, GPRC5B,
CD79B, PRKAR1B, NFIL3, MBNL3, PXYLP1, CTTN, ST3GAL6, SLC16A5, IL2RB, SEMA4A, TNFRSF1B, GPLD1, MAP3K8, CDKN2C, NOL4L, STX11, NIBAN1, MCTP2, PLAGL1, BACH2, PRC1, CTLA4, ARHGAP29, SEMA4F, EPAS1,
ITGAE, CD83, ANXA4, MMD

Set: PMC7316346-ppat.1008590.s008.xlsx-B GAVIN FOXP3 TARGETS CLUSTER x0009-Unnamed 1 FOXP3
Study: PMC7316346
